Organism: Macaca mulatta
Source: Gene Ontology annotations
Aspect: biological process
Evidence codes: IEA electronic annotation

Genes annotated directly (2):
- NQO1 (NAD(P)H quinone dehydrogenase 1): involved in, IEA
- AIFM2 (AIF family member 2): involved in, IEA

Further genes annotated to more specific terms (14):
- A0A5F8AN44
- COQ2 (coenzyme Q2, polyprenyltransferase)
- COQ3 (coenzyme Q3, methyltransferase)
- COQ4 (coenzyme Q4)
- COQ5 (coenzyme Q5, methyltransferase)
- COQ6 (coenzyme Q6, monooxygenase)
- COQ7 (coenzyme Q7, hydroxylase)
- COQ8A (coenzyme Q8A)
- COQ8B (coenzyme Q8B)
- COQ9 (coenzyme Q9)
- PDSS1 (decaprenyl diphosphate synthase subunit 1)
- PDSS2 (decaprenyl diphosphate synthase subunit 2)
- RTN4IP1 (reticulon 4 interacting protein 1)
- UBIAD1 (UbiA prenyltransferase domain containing 1)

GO term: ubiquinone metabolic process
The chemical reactions and pathways involving ubiquinone, a lipid-soluble electron-transporting coenzyme.
Identifier: GO:0006743
Synonyms: coenzyme Q metabolic process; coenzyme Q metabolism; ubiquinone metabolism
Parent terms: is a quinone metabolic process
Child terms with annotated genes: ubiquinone biosynthetic process (14)
